Organism: Homo sapiens
Source: Harmonizome dataset COMPARTMENTS Text-mining Protein Localization Evidence Scores
Set type: cellular component
Association: protein-cellular component associations from automated text-mining of biomedical literature
Measurement: association by text-mining

Genes (82):
FUS, SNCA, TPPP, NIFK, SNCAIP, TARDBP, HBQ1, OPTN, MAPT, PACRG, PLEKHA3, ARL6IP1, SPG11, THPO, CHMP2B, CRYAB, HDAC6, GUCY2D, ASNS, SNCB, LRRK2, SMUG1, NDRG1, MAP1B, FBXO7,
CEP57, PPM1G, NDUFB11, RPL23, MBP, RPS15A, BPI, LXN, SQSTM1, PGM2, YWHAQ, UBQLN2, CPSF4, ESD, KLK6, PHF20, MMP10, SHC2, GPT, GYPC, GSK3B, MAP2, NBR1, SNCG, CDK5,
INA, GADD45B, RABEP1, GCDH, SP1, GRM7, SLC17A6, TCN2, RUNX3, SLC25A20, MDK, POLDIP3, GLO1, PGM1, SUMF2, NPTN, CP, NUP62, HBA1, TLR8, HBA2, ERVW-1, TBX1, HMGB2, TLR1,
GUCY2C, NPR1, GC, LDHB, ATXN3, TLR5, DCTN1

Gene set: glial cytoplasmic inclusion
Non-membrane-bound cytoplasmic inclusions composed of 10-40 nm granule-coated fibrils. These inclusions have an abnormal accumulation of alpha-synuclein protein and are found in association with multiple system atrophy. (Gene Ontology, GO_0097409)
